Gene set: CDV3
Species: Homo sapiens
Database: Harmonizome dataset Pathway Commons Protein-Protein Interactions
Description: CDV3 homolog (mouse).  (NCBI Entrez Gene Database, 55573)
Link: http://www.ncbi.nlm.nih.gov/gene/55573
Set type: interacting protein
Association: protein-protein associations from low-throughput or high-throughput protein-protein interaction data
Measurement: association by data aggregation

Genes (340):
ABCA1 ABCA9 ABCB1 ABRA ACACA ACACB ACTC1 ADAMTS20 ADNP AGK AGPAT1 AHNAK AHNAK2 AIFM2 AJAP1 ALPK3 ANLN AP4B1 ARFGAP1 ARG1 ARID4B ARID5B ATM ATP5F1C ATP5PO
ATP6V1D BAHCC1 BICRA BPTF BRD10 BRWD1 BUB1 C4A CACNA1G CALCOCO2 CALD1 CAVIN3 CBFB CCM2L CDC26 CDC42EP1 CDK5RAP2 CENPV CEP170 CEP55 CFAP91 CFL1 CHAF1B CKAP4 CLEC11A
CLSTN1 CNOT11 CNOT4 CNTN5 COBL CPSF2 CROCC CSF1 CSMD2 CTBP1 CTR9 CYBA CYP2U1 DACT1 DDX24 DDX47 DDX51 DENND3 DENND6B DHX58 DIP2B DIRAS2 DNAH8 DNAJB12 DPM1
DUSP15 DYNC1LI1 DYNLRB1 EHHADH ELAVL1 ELFN1 EP400 EPC1 ERBIN ERP44 ETV3 ETV6 EXOSC1 FAF2 FAM117B FANCM FASTKD1 FERMT3 FIS1 FLNA FN1 FOSL2 FOXC2 FRMD6 FRMPD4
FZD10 FZR1 GABRR1 GEMIN5 GFPT1 GIPC1 GLIPR2 GNAI3 GPR158 GSK3B GTF3C4 H1-1 H2AC4 H2AZ1 H2BC14 H3-3A HADHB HCFC2 HIRA HK1 HNRNPC HOXA10 HOXB5 HSD17B4 HSPB1
IDH3G IGF2BP2 IL16 IL1B IMMT INSM1 ITGAL JUN KALRN KANK2 KARS1 KCNG3 KIAA0319 KIF12 KIF20B KLF10 KMT2A LARP4B LBX2 LCN12 LEMD3 LGALS1 LGALS7B LIMS1 LOX
LRP1B LUZP1 MAGEB10 MAGI1 MAP1A MAP3K1 MAP3K5 MAP3K7 MAP7D1 MAST4 MATN4 MAX MCF2L2 MCM4 MCTP2 MED12L MFHAS1 MIB1 MIDEAS MPLKIP MRGBP MRPL14 MRPS28 MRRF MRTFA
MTRF1 MUC3A MUC5AC MYC MYO18A MYO1D NAIP NAV3 NCOR1 NCOR2 NDUFA2 NDUFA7 NDUFAF2 NFIL3 NOMO2 NPC1L1 NPR1 NPTX2 NRDC NRF1 NSFL1C NUP98 OBSCN OPHN1 OTUD4
PADI2 PALD1 PCBP2 PDHA2 PDLIM4 PDS5B PFDN2 PGD PHF20 PHF6 PITX2 PKM PLA2G4A PLEKHH1 PLOD2 PML POLG POLR3A POP4 PPA2 PPIP5K2 PPP1R12A PPP2R3B PREX2 PRG4
PRKAR1B PRR11 PRRC2A PSMA3 PSMC1 PSMD2 PTBP1 QKI QPCTL RAB11FIP5 RAB31 RAD50 RAG1 RALGAPA1 RBFA RBFOX2 RBM10 RBM39 RFX5 RFX7 RIMS2 RPL26L1 RPP30 RPRD2 RPS16
RPS2 RPS21 RPS27L RRBP1 RRM1 RRP1B RUNX1 RUNX2 SACS SAMD9L SBNO2 SCO2 SDF4 SDHA SEC11C SERPINH1 SETX SGO2 SH3RF1 SHANK2 SHE SIPA1L3 SLC25A10 SMARCA5 SMC6
SMTN SMYD4 SNRPD2 SNRPF SNX19 SPATA31H1 SQOR ST6GALNAC6 STX7 SUCLG1 SUCLG2 SUGP1 SYNE1 TAF2 TBL2 TDG TENM2 TEX2 TIMM44 TMEM131L TMPRSS11A TNFRSF18 TNPO1 TNR TNS2
TPH1 TPP1 TRABD2A TRAK1 TRAP1 TRPM1 TRRAP TSFM TUBA4A TUBB3 TUBB6 TUFM TXN UBA1 UBA52 UBC UBL4A UBTF UQCRFS1 USP10 USP36 USP48 VDAC3 WDFY3 WIPF1
XKRX XYLT1 YAF2 ZBTB18 ZBTB40 ZC3H18 ZC3H7B ZFHX3 ZNF106 ZNF354B ZNF541 ZNF586 ZNF703 ZNF740 ZZEF1
